GO term: CD95 death-inducing signaling complex
Species: Bos taurus
Database: Gene Ontology annotations
Description: A protein complex formed upon binding of Fas/CD95/APO-1 to its ligand. The complex includes FADD/Mort1, procaspase-8/10 and c-FLIP in addition to the ligand-bound receptor.
Identifier: GO:0031265
Synonyms: CD95 death-inducing signalling complex; CD95 DISC; Fas death-inducing signaling complex
Parent terms: is a death-inducing signaling complex
Aspect: cellular component
Evidence codes: IBA biological aspect of ancestor; IEA electronic annotation

Genes annotated directly (2):
- FADD (Fas associated via death domain): part of, IBA; IEA
- FAS (Fas cell surface death receptor): part of, IBA; IEA
